O-palmitoyltransferase activity (GO:0016416)
Caenorhabditis elegans, WormEnrichr library Coexpression Predicted GO Molecular Function 2018

Set type: genes predicted for the term from their co-expression with genes already linked to it

Genes (167):
aat-3, abhd-3.1, acdh-10, acdh-7, acl-12, acn-1, acox-1.1, acox-1.6, acox-3, alh-3, alh-4, asp-4, atgp-1, B0395.3, bar-1, best-3, blmp-1, bre-1, bre-2, bus-8, C14B9.2, C38H2.2, cam-1, catp-1, cdf-2,
ceeh-1, ceeh-2, cest-12, cest-17, cest-24, cest-26, chd-3, clp-4, cpna-1, cpr-3, cpt-1, cpt-2, cpt-4, cpt-5, crt-1, cst-2, ctl-1, ctl-2, ctsa-1.1, cyp-33C7, cyp-34A2, cyp-34A5, cyp-34A9, cyp-35C1, cysl-1,
D2030.2, D2063.1, dach-1, daf-22, daf-8, dapk-1, dcar-1, dhrs-4, dlg-1, dnj-7, ebp-1, ech-1.1, ech-1.2, eef-1A.2, egl-15, egl-44, emb-8, eps-8, etr-1, F13D11.4, F25E2.3, F40B5.2, F41E7.2, F47B7.2, F47E1.2,
F54D1.6, fat-2, fat-5, fat-6, fshr-1, gck-4, gcp-2.1, gid-2, gob-1, gon-2, gpdh-2, grh-1, haf-7, hgap-2, hpo-11, hsp-3, ipla-2, K05B2.4, kpc-1, let-268, let-413, lgmn-1, lin-17, lrp-1, magi-1,
maoc-1, mecr-2, mrp-1, mrp-5, myrf-2, nhr-3, nhx-4, nhx-9, paf-2, par-1, pbo-4, pck-2, pdi-2, pek-1, pezo-1, pgp-3, pgph-3, phy-2, piki-1, plx-1, prx-5, prx-6, ptc-3, R08F11.1, R09E10.5,
R11F4.1, rga-9, rme-1, sca-1, siah-1, sma-10, sma-5, sma-9, spl-2, spl-3, sulp-2, sulp-8, swt-1, T04B8.5, T20B3.1, tag-196, tbc-14, tdo-2, tps-2, ttyh-1, tub-2, uggt-1, ugt-14, ugt-33, ugt-41,
ugt-5, ugt-51, unc-116, unc-32, unc-51, unc-53, uso-1, ver-3, vglu-2, vhp-1, Y105E8B.9, Y32F6B.1, Y47G6A.5, Y87G2A.2, yap-1, zipt-2.1, ZK550.6
